mitochondrial tRNA 3'-trailer cleavage, endonucleolytic (GO:0072684)
Homo sapiens, miEAA, GO Annotations indirect mature

microRNAs (7):
- hsa-miR-183-5p
- hsa-miR-16-5p
- hsa-miR-484
- hsa-miR-92a-3p
- hsa-miR-93-5p
- hsa-miR-615-3p
- hsa-miR-877-3p
